# mitochondrial tRNA 3'-end processing

Organism: Mus musculus
Source: Gene Ontology annotations
Aspect: biological process
Evidence codes: IBA biological aspect of ancestor; IEA electronic annotation; ISO sequence orthology; ISS sequence or structural similarity

The process in which the 3' end of a pre-tRNA molecule is converted to that of a mature tRNA in the mitochondrion.

Genes annotated directly (4):
- Elac2 (elaC ribonuclease Z 2): involved in, ISS; IBA; IEA; ISO
- Trmt10c (tRNA methyltransferase 10C, mitochondrial RNase P subunit): involved in, IEA; ISO
- Trnt1 (tRNA nucleotidyl transferase, CCA-adding, 1): involved in, ISS; IBA; IEA; ISO
- Hsd17b10 (hydroxysteroid (17-beta) dehydrogenase 10): involved in, ISS; ISO

Identifier: GO:1990180
Synonyms: tRNA 3' processing in mitochondria; tRNA 3' processing in mitochondrion; tRNA 3'-end processing in mitochondria
Parent terms: is a mitochondrial RNA 3'-end processing; is a tRNA 3'-end processing; is a mitochondrial tRNA processing
